# MP:0005015 increased T cell number

Organism: Mus musculus
Source: Enrichr library MGI Mammalian Phenotype 2017
Set type: genes associated with a phenotype

Genes (78):
- Ace (angiotensin I converting enzyme)
- Ccr9 (C-C motif chemokine receptor 9)
- Aire (autoimmune regulator)
- Akap9 (A kinase anchor protein 9)
- Arid4a (AT-rich interaction domain 4A)
- Arid5a (AT-rich interaction domain 5A)
- Atp11a (ATPase, class VI, type 11A)
- B3gnt6 (UDP-GlcNAc:betaGal beta-1,3-N-acetylglucosaminyltransferase 6)
- Bcl2l11 (BCL2 like 11)
- Birc3 (baculoviral IAP repeat-containing 3)
- Ccr6 (C-C motif chemokine receptor 6)
- Ccr7 (C-C motif chemokine receptor 7)
- Cd274 (CD274 antigen)
- Cdkn2c (cyclin dependent kinase inhibitor 2C)
- Cds2 (CDP-diacylglycerol synthase 2)
- Chst1 (carbohydrate sulfotransferase 1)
- Cpap (centrosome assembly and centriole elongation protein)
- Csf1 (colony stimulating factor 1 (macrophage))
- Def6 (differentially expressed in FDCP 6)
- Dgka (diacylglycerol kinase, alpha)
- Dgkz (diacylglycerol kinase zeta)
- Dock10 (dedicator of cytokinesis 10)
- Duoxa2 (dual oxidase maturation factor 2)
- E2f1 (E2F transcription factor 1)
- Elk4 (ETS transcription factor ELK4)
- Entpd1 (ectonucleoside triphosphate diphosphohydrolase 1)
- Fasl (Fas ligand)
- Ffar2 (free fatty acid receptor 2)
- Fos (Fos proto-oncogene, AP-1 transcription factor subunit)
- Foxp3 (forkhead box P3)
- Gadd45a (growth arrest and DNA-damage-inducible 45 alpha)
- Gmds (GDP-mannose 4, 6-dehydratase)
- Gnai2 (G protein subunit alpha i2)
- Havcr1 (hepatitis A virus cellular receptor 1)
- Ifng (interferon gamma)
- Il10 (interleukin 10)
- Il2 (interleukin 2)
- Itgb2 (integrin beta 2)
- Lat (linker for activation of T cells)
- Lect2 (leukocyte cell-derived chemotaxin 2)
- Lgals2 (lectin, galactose-binding, soluble 2)
- Ltbr (lymphotoxin B receptor)
- Lyn (Lyn proto-oncogene, Src family tyrosine kinase)
- Mysm1 (myb-like, SWIRM and MPN domains 1)
- Ndufb8 (NADH:ubiquinone oxidoreductase subunit B8)
- Nedd4 (neural precursor cell expressed, developmentally down-regulated 4)
- Nfatc2 (nuclear factor of activated T cells, cytoplasmic, calcineurin dependent 2)
- Nfkb2 (nuclear factor of kappa light polypeptide gene enhancer in B cells 2, p49/p100)
- Nras (Nras proto-oncogene, GTPase)
- Pax5 (paired box 5)
- Pepd (peptidase D)
- Ppia (peptidylprolyl isomerase A)
- Prkch (protein kinase C, eta)
- Prmt3 (protein arginine N-methyltransferase 3)
- Ptcra (pre T cell antigen receptor alpha)
- Ptpn22 (protein tyrosine phosphatase, non-receptor type 22 (lymphoid))
- Ptprc (protein tyrosine phosphatase receptor type C)
- Pttg1 (pituitary tumor-transforming gene 1)
- Rasgrp1 (RAS guanyl releasing protein 1)
- Rassf5 (Ras association (RalGDS/AF-6) domain family member 5)
- Rel (Rel proto-oncogene, NFKB subunit)
- Rhoh (ras homolog family member H)
- S1pr2 (sphingosine-1-phosphate receptor 2)
- Smc3 (structural maintenance of chromosomes 3)
- Spi1 (Spi-1 proto-oncogene)
- Spta1 (spectrin alpha, erythrocytic 1)
- St3gal2 (ST3 beta-galactoside alpha-2,3-sialyltransferase 2)
- Tcra (T cell receptor alpha chain)
- Tlr2 (toll-like receptor 2)
- Tmem127 (transmembrane protein 127)
- Tnfrsf21 (tumor necrosis factor receptor superfamily, member 21)
- Tnfsf13b (tumor necrosis factor (ligand) superfamily, member 13b)
- Trgj2 (T cell receptor gamma joining 2)
- Usp42 (ubiquitin specific peptidase 42)
- Vamp3 (vesicle-associated membrane protein 3)
- Vav1 (vav guanine nucleotide exchange factor 1)
- Vcam1 (vascular cell adhesion molecule 1)
- ZNF266
